Disease: substance-related disorder
Species: Rattus norvegicus
Database: Rat Genome Database disease ontology annotations
Description: A disease of mental health involving the abuse or dependence on a substance that is ingested in order to produce a high, alter one's senses, or otherwise affect functioning.
Identifier: DOID:303
Synonyms: organic mental disorders, substance induced; PSAB; substance-related disorders; substance use disorder; substance use disorders
Parent terms: is a disease of mental health; is a Chemically-Induced Disorders
Child terms with annotated genes: withdrawal disorder (127); substance abuse (278); phencyclidine abuse (7); substance-induced psychosis (100); Inhalant Abuse (1); Alcohol-Related Disorders (468); Narcotic-Related Disorders (120); Cocaine-Related Disorders (179); neonatal abstinence syndrome (6); substance dependence (246)
Further genes annotated only to more specific terms: 647
Evidence codes: IDA direct assay; IEP expression pattern; IMP mutant phenotype; ISO sequence orthology

Genes annotated directly (122):
- Abcc4 (ATP binding cassette subfamily C member 4): ISO from CTD PMID:20098672
- Ablim1 (actin-binding LIM protein 1): ISO from CTD PMID:20098672
- Adarb2 (adenosine deaminase RNA specific B2): ISO from CTD PMID:20098672
- Aff3 (ALF transcription elongation factor 3): ISO from CTD PMID:20098672
- Agbl4 (AGBL carboxypeptidase 4): ISO from CTD PMID:20098672
- Akap7 (A-kinase anchoring protein 7): ISO from CTD PMID:20098672
- Ano4 (anoctamin 4): ISO from CTD PMID:20098672
- Appl2 (adaptor protein, phosphotyrosine interacting with PH domain and leucine zipper 2): ISO from CTD PMID:20098672
- Atp1b1 (ATPase Na+/K+ transporting subunit beta 1): ISO from CTD PMID:20098672
- Bcar3 (BCAR3 adaptor protein, NSP family member): ISO from CTD PMID:20098672
- Bpifa2 (BPI fold containing family A, member 2): ISO from CTD PMID:20098672
- C18h5orf63 (similar to human chromosome 5 open reading frame 63): ISO from CTD PMID:20098672
- C1h19orf18 (similar to human chromosome 19 open reading frame 18): ISO from CTD PMID:20098672
- Cadps2 (calcium dependent secretion activator 2): ISO from CTD PMID:20098672
- Ccdc91 (coiled-coil domain containing 91): ISO from CTD PMID:20098672
- Cd274 (CD274 molecule): ISO from CTD PMID:20098672
- Cdcp1 (CUB domain containing protein 1): ISO from CTD PMID:20098672
- Cdh13 (cadherin 13): IMP PMID:28387990; ISO from CTD PMID:20098672
- Cdh13<em1Mcwi>: IMP PMID:28387990
- Cers6 (ceramide synthase 6): ISO from CTD PMID:20098672
- Cftr (CF transmembrane conductance regulator): ISO from CTD PMID:20098672
- Chchd3 (coiled-coil-helix-coiled-coil-helix domain containing 3): ISO from CTD PMID:20098672
- Chd1l (chromodomain helicase DNA binding protein 1-like): ISO from CTD PMID:20098672
- Chrm2 (cholinergic receptor, muscarinic 2): ISO from CTD PMID:20393457
- Chrna5 (cholinergic receptor nicotinic alpha 5 subunit): ISO from CTD PMID:20438829
- Cnr1 (cannabinoid receptor 1): ISO from CTD PMID:18690112
- Colec12 (collectin sub-family member 12): ISO from CTD PMID:20098672
- Csmd1 (CUB and Sushi multiple domains 1): ISO from CTD PMID:20098672
- Csmd3 (CUB and Sushi multiple domains 3): ISO from CTD PMID:20098672
- Csrnp3 (cysteine and serine rich nuclear protein 3): ISO from CTD PMID:20098672
- Csrp3 (cysteine and glycine rich protein 3): ISO from CTD PMID:20098672
- Ctnna3 (catenin alpha 3): ISO from CTD PMID:20098672
- Cxcl14 (C-X-C motif chemokine ligand 14): ISO from CTD PMID:20098672
- Cyp2d4 (cytochrome P450, family 2, subfamily d, polypeptide 4): ISO from CTD PMID:17089107
- Ddx1 (DEAD-box helicase 1): ISO from CTD PMID:20098672
- Disc1 (DISC1 scaffold protein): severity, ISO PMID:15657124
- Dnah8 (dynein, axonemal, heavy chain 8): ISO from CTD PMID:20098672
- Dock1 (dedicator of cyto-kinesis 1): ISO from CTD PMID:20098672
- Drd2 (dopamine receptor D2): ISO from CTD PMID:16901644
- Dscam (DS cell adhesion molecule): ISO from CTD PMID:20098672
- Ehhadh (enoyl-CoA hydratase and 3-hydroxyacyl CoA dehydrogenase): ISO from CTD PMID:20098672
- Eipr1 (EARP complex and GARP complex interacting protein 1): ISO from CTD PMID:20098672
- Etv6 (ETS variant transcription factor 6): ISO from CTD PMID:20098672
- Faah (fatty acid amide hydrolase): ISO from CTD PMID:12060782; ISO PMID:12060782; ISO PMID:16972078; 1 more | susceptibility, ISO from OMIM
- Fam184a (family with sequence similarity 184, member A): ISO from CTD PMID:20098672
- Fam184b (family with sequence similarity 184, member B): ISO from CTD PMID:20098672
- Farp1 (FERM, ARH/RhoGEF and pleckstrin domain protein 1): ISO from CTD PMID:20098672
- Faslg (Fas ligand): IDA PMID:15644446
- Fhit (fragile histidine triad diadenosine triphosphatase): ISO from CTD PMID:20098672
- Fhod3 (formin homology 2 domain containing 3): ISO from CTD PMID:20098672
- Fkbp15 (FKBP prolyl isomerase family member 15): ISO from CTD PMID:20098672
- Frmd4a (FERM domain containing 4A): ISO from CTD PMID:20098672
- Gba3 (glucosylceramidase beta 3): ISO from CTD PMID:20098672
- Gria4 (glutamate ionotropic receptor AMPA type subunit 4): ISO from CTD PMID:20098672
- Grik2 (glutamate ionotropic receptor kainate type subunit 2): ISO from CTD PMID:20098672
- Grm5 (glutamate metabotropic receptor 5): ISO from CTD PMID:20098672
- Grm7 (glutamate metabotropic receptor 7): ISO from CTD PMID:20098672
- Gsk3b (glycogen synthase kinase 3 beta): treatment, IMP PMID:30188517
- Hspa12a (heat shock protein family A (Hsp70) member 12A): ISO from CTD PMID:20098672
- Htr2c (5-hydroxytryptamine receptor 2C): IMP PMID:16474401
- Hycc1 (hyccin PI4KA lipid kinase complex subunit 1): ISO from CTD PMID:20098672
- Insr (insulin receptor): ISO from CTD PMID:20098672
- Klf12 (KLF transcription factor 12): ISO from CTD PMID:20098672
- Ldlrad3 (low density lipoprotein receptor class A domain containing 3): ISO from CTD PMID:20098672
- Limch1 (LIM and calponin homology domains 1): ISO from CTD PMID:20098672
- Lrmda (leucine rich melanocyte differentiation associated): ISO from CTD PMID:20098672
- Macrod2 (mono-ADP ribosylhydrolase 2): ISO from CTD PMID:20098672
- Mknk1 (MAPK interacting serine/threonine kinase 1): ISO from CTD PMID:20098672
- Mpc1 (mitochondrial pyruvate carrier 1): ISO from CTD PMID:20098672
- Mpp7 (MAGUK p55 scaffold protein 7): ISO from CTD PMID:20098672
- Msra (methionine sulfoxide reductase A): ISO from CTD PMID:20098672
- Myo5c (myosin VC): ISO from CTD PMID:20098672
- Myo6 (myosin VI): ISO from CTD PMID:20098672
- Nme7 (NME/NM23 family member 7): ISO from CTD PMID:20098672
- Npy (neuropeptide Y): ISO from CTD PMID:19063928
- Nrcam (neuronal cell adhesion molecule): ISO from CTD PMID:16123759
- Nrxn3 (neurexin 3): ISO from CTD PMID:20098672
- Oprd1 (opioid receptor, delta 1): ISO from CTD PMID:17622222
- Oprm1 (opioid receptor, mu 1): ISO from CTD PMID:27192616
- Or51e1 (olfactory receptor family 51 subfamily E member 1): ISO from CTD PMID:20098672
- Pacs1 (phosphofurin acidic cluster sorting protein 1): ISO from CTD PMID:20098672
- Parva (parvin, alpha): ISO from CTD PMID:20098672
- Patj (PATJ, crumbs cell polarity complex component): ISO from CTD PMID:20098672
- Pbx1 (PBX homeobox 1): ISO from CTD PMID:20098672
- Pcdh15 (protocadherin related 15): ISO from CTD PMID:20098672
- Pde1c (phosphodiesterase 1C): ISO from CTD PMID:20098672
- Piwil1 (piwi-like RNA-mediated gene silencing 1): ISO from CTD PMID:20098672
- Pla2r1 (phospholipase A2 receptor 1): ISO from CTD PMID:20098672
- Pmaip1 (phorbol-12-myristate-13-acetate-induced protein 1): ISO from CTD PMID:20098672
- Polr1d (RNA polymerase I and III subunit D): ISO from CTD PMID:20098672
- Prkce (protein kinase C, epsilon): ISO from CTD PMID:20098672
- Prkch (protein kinase C, eta): ISO from CTD PMID:20098672
- Prpf4 (pre-mRNA splicing tri-snRNP complex factor PRPF4): ISO from CTD PMID:20098672
- Pten (phosphatase and tensin homolog): IMP PMID:16474401
- Qsox1 (quiescin sulfhydryl oxidase 1): ISO from CTD PMID:20098672
- Rad51b (RAD51 paralog B): ISO from CTD PMID:20098672
- Rhbdd3 (rhomboid domain containing 3): ISO from CTD PMID:20098672
- Rtl6 (retrotransposon Gag like 6): ISO from CTD PMID:20098672
- Samd4a (sterile alpha motif domain containing 4A): ISO from CTD PMID:20098672
- Sema6d (semaphorin 6D): ISO from CTD PMID:20098672
- Slc10a2 (solute carrier family 10 member 2): ISO from CTD PMID:20098672
- Slc18a2 (solute carrier family 18 member A2): IEP PMID:17683483
- Slc22a3 (solute carrier family 22 member 3): ISO from CTD PMID:17010131
- Slc2a13 (solute carrier family 2 member 13): ISO from CTD PMID:20098672
- Slc45a2 (solute carrier family 45, member 2): ISO from CTD PMID:20098672
- Slc6a4 (solute carrier family 6 member 4): ISO from CTD PMID:19272758
- Slk (STE20-like kinase): ISO from CTD PMID:20098672
- Spmip5 (sperm microtubule inner protein 5): ISO from CTD PMID:20098672
- Syne1 (spectrin repeat containing nuclear envelope protein 1): ISO from CTD PMID:20098672
- Tenm2 (teneurin transmembrane protein 2): ISO from CTD PMID:20098672
- Thsd4 (thrombospondin type 1 domain containing 4): ISO from CTD PMID:20098672
- Tiam2 (TIAM Rac1 associated GEF 2): ISO from CTD PMID:20098672
- Tmprss7 (transmembrane serine protease 7): ISO from CTD PMID:20098672
- Ttc21b (tetratricopeptide repeat domain 21B): ISO from CTD PMID:20098672
- Wdr11 (WD repeat domain 11): ISO from CTD PMID:20098672
- Xkr4 (XK related 4): ISO from CTD PMID:20098672
- Xpo6 (exportin 6): ISO from CTD PMID:20098672
- Xylt1 (xylosyltransferase 1): ISO from CTD PMID:20098672
- Zfp366 (zinc finger protein 366): ISO from CTD PMID:20098672
- Zfp385d (zinc finger protein 385D): ISO from CTD PMID:20098672
- Zfp606 (zinc finger protein 606): ISO from CTD PMID:20098672
- Zfp804a (zinc finger protein 804A): ISO from CTD PMID:20098672
